# determination of liver left/right asymmetry (GO:0071910)

Organism: Mus musculus
Source: miEAA, GO Annotations indirect mature

microRNAs (18):
- mmu-miR-125b-2-3p
- mmu-miR-129-1-3p
- mmu-miR-129-2-3p
- mmu-miR-150-5p
- mmu-miR-1896
- mmu-miR-1971
- mmu-miR-1981-5p
- mmu-miR-224-5p
- mmu-miR-3064-5p
- mmu-miR-3083-5p
- mmu-miR-3085-3p
- mmu-miR-3094-5p
- mmu-miR-3110-5p
- mmu-miR-340-5p
- mmu-miR-3473b
- mmu-miR-5125
- mmu-miR-5127
- mmu-miR-9-5p
